Curated Gene Ontology annotations of one organism
Evidence codes: ISS sequence or structural similarity

mitochondrial inner membrane (cellular component, GO:0005743)
- MT-CYB (Cytochrome b): located in, ISS

Organism: Procellaria parkinsoni
